Organism: Xenopus tropicalis
Source: Gene Ontology annotations
Aspect: molecular function
Evidence codes: IBA biological aspect of ancestor

Genes annotated directly (1):
- LOC101733670: enables, IBA

Further genes annotated to more specific terms (12):
- calhm4 (calcium homeostasis modulator family member 4)
- gpr6 (G protein-coupled receptor 6)
- lpar1 (lysophosphatidic acid receptor 1)
- lpar2 (lysophosphatidic acid receptor 2)
- lpar3 (lysophosphatidic acid receptor 3)
- lpar4 (lysophosphatidic acid receptor 4)
- lpar6 (lysophosphatidic acid receptor 6)
- s1pr1 (sphingosine-1-phosphate receptor 1)
- s1pr2 (sphingosine-1-phosphate receptor 2)
- s1pr3 (sphingosine-1-phosphate receptor 3)
- s1pr4 (sphingosine-1-phosphate receptor 4)
- s1pr5 (sphingosine-1-phosphate receptor 5)

GO term: bioactive lipid receptor activity
Combining with a bioactive lipid and transmitting the signal across the membrane by activating an associated G-protein; promotes the exchange of GDP for GTP on the alpha subunit of a heterotrimeric G-protein complex. A bioactive lipid is a lipid for which changes in lipid levels result in functional consequences in a variety of cellular processes.
Identifier: GO:0045125
Parent terms: is a G protein-coupled receptor activity
Child terms with annotated genes: sphingosine-1-phosphate receptor activity (7); lysophosphatidic acid receptor activity (5)
